Relations of Homo sapiens VSIG1 in MSigDB transcription factor motif sets, through Pathway Commons

VSIG1 has its expression controlled by FOXO4; GATA1; HNF1A; MEF2A; PDX1; PITX2; POU3F2; RFX1; SOX5.